Compound: dexrabeprazole
Species: Homo sapiens
Database: DrugCentral

Targets (10):
- FASN (fatty acid synthase): pKi 5.23; enzyme
- DDAH1 (dimethylarginine dimethylaminohydrolase 1): pIC50 4.28; enzyme
- ADRA2B (adrenoceptor alpha 2B): pKi 6.1; gpcr
- SARM1 (sterile alpha and TIR motif containing 1): pIC50 5.5; unclassified
- ADORA3 (adenosine A3 receptor): pKi 5.74; gpcr
- ATP4A (ATPase H+/K+ transporting subunit alpha): inhibitor; mechanism of action; transporter
- DRD3 (dopamine receptor D3): pKi 6.1; gpcr
- ENGASE (endo-beta-N-acetylglucosaminidase): pIC50 5.35; enzyme
- IDE (insulin degrading enzyme): pIC50 4.96; enzyme
- ATP4B (ATPase H+/K+ transporting subunit beta): inhibitor; mechanism of action; transporter
